Organism: Homo sapiens
Source: DisGeNET, curated associations
Class: Disease or Syndrome

Associated genes (4):
- GDF5 (growth differentiation factor 5): score 0.50; CTD; 1 papers
- LTBP1 (latent transforming growth factor beta binding protein 1): score 0.40; CTD; 1 papers
- WWP2 (WW domain containing E3 ubiquitin protein ligase 2): score 0.40; CTD; 1 papers
- SBNO1 (strawberry notch homolog 1): score 0.40; CTD; 1 papers

Disease: Osteoarthritis, Knee
UMLS: C0409959
